# phosphatidylinositol 3-kinase catalytic subunit binding (GO:0036313)

Organism: Homo sapiens
Source: miEAA, GO Annotations indirect mature

microRNAs (64):
- hsa-miR-30c-1-3p
- hsa-miR-5691
- hsa-miR-455-3p
- hsa-miR-1827
- hsa-miR-3689a-3p
- hsa-miR-1910-3p
- hsa-miR-558
- hsa-miR-6785-5p
- hsa-miR-6516-5p
- hsa-miR-4510
- hsa-miR-335-5p
- hsa-miR-5196-5p
- hsa-miR-3689c
- hsa-miR-6883-5p
- hsa-miR-6834-5p
- hsa-miR-103b
- hsa-miR-30b-3p
- hsa-miR-4533
- hsa-miR-6728-3p
- hsa-miR-6130
- hsa-miR-584-3p
- hsa-miR-375-3p
- hsa-miR-203b-3p
- hsa-miR-377-5p
- hsa-miR-6788-5p
- hsa-miR-2467-3p
- hsa-miR-8080
- hsa-miR-6086
- hsa-miR-6780a-5p
- hsa-miR-6799-5p
- hsa-miR-767-3p
- hsa-miR-548an
- hsa-miR-7158-3p
- hsa-miR-6805-3p
- hsa-miR-8485
- hsa-miR-1304-5p
- hsa-miR-124-3p
- hsa-miR-6127
- hsa-miR-9500
- hsa-miR-3612
- hsa-miR-3689b-3p
- hsa-miR-4728-5p
- hsa-miR-5707
- hsa-miR-149-3p
- hsa-miR-650
- hsa-miR-6734-5p
- hsa-miR-6129
- hsa-miR-6828-3p
- hsa-miR-6875-5p
- hsa-miR-6779-5p
- hsa-miR-3126-5p
- hsa-miR-603
- hsa-miR-30c-2-3p
- hsa-miR-7106-5p
- hsa-miR-1273h-5p
- hsa-miR-6807-5p
- hsa-miR-3194-3p
- hsa-miR-1226-5p
- hsa-miR-6499-3p
- hsa-miR-6133
- hsa-miR-4747-5p
- hsa-miR-4257
- hsa-miR-6511a-5p
- hsa-miR-887-5p
